# negative regulation of oligodendrocyte differentiation

Organism: Gallus gallus
Source: Gene Ontology annotations
Aspect: biological process
Evidence codes: IBA biological aspect of ancestor; IEA electronic annotation; ISS sequence or structural similarity

Any process that stops, prevents, or reduces the frequency, rate or extent of oligodendrocyte differentiation.

Genes annotated directly (3):
- NOTCH1 (notch 1): involved in, IEA
- DAAM2 (dishevelled associated activator of morphogenesis 2): involved in, ISS; IBA
- HES1 (hes family bHLH transcription factor 1): involved in, IEA

Identifier: GO:0048715
Synonyms: down regulation of oligodendrocyte differentiation; down-regulation of oligodendrocyte differentiation; downregulation of oligodendrocyte differentiation
Parent terms: is a negative regulation of glial cell differentiation; is a regulation of oligodendrocyte differentiation
Regulates: negatively regulates oligodendrocyte differentiation
